Bone Marrow Failure Syndrome 2
Homo sapiens, Rat Genome Database disease ontology annotations

Identifier: DOID:9007049
Synonyms: BMFS2; ERCC6L2-RELATED CONDITION; ERCC6L2-RELATED DISORDERS; PANCYTOPENIA-DEVELOPMENTAL DELAY SYNDROME
Parent terms: is a Congenital Bone Marrow Failure Syndromes
Evidence codes: IAGP association of genotype and phenotype

Genes annotated directly (2):
- ERCC6L2 (ERCC excision repair 6 like 2): IAGP from ClinVar; IAGP from OMIM; IAGP from ClinVar PMID:24507776; 2 more
- GCK (glucokinase): IAGP from ClinVar PMID:12627330
